# Protein disulfide isomerases (PDI)

Organism: Homo sapiens
Source: HGNC gene groups

Protein disulfide isomerase or PDI is an enzyme in the endoplasmic reticulum in eukaryotes that catalyzes the formation and breakage of disulfide bonds between cysteine residues within proteins as they fold. References: PMID:18093543.

Members (21):
PDIA6, CASQ1, AGR2, CASQ2, ERP27, TMX3, PDIA2, P4HB, DNAJC10, TMX4, TXNDC5, ERP44, ERP29, PDIA4, TMX1, AGR3, PDILT, PDIA3, TMX2, PDIA5, TXNDC12

Identifier: HGNC group 692
